# Intravascular Hemolysis

Organism: Homo sapiens
Source: Harmonizome dataset DisGeNET Gene-Disease Associations
Set type: disease
Association: gene-disease associations curated from genetic association studies
Measurement: genetic association by data aggregation from genome-wide association and other genetic association studies

Genes (36):
- HBG2 (hemoglobin subunit gamma 2)
- IL1B (interleukin 1 beta)
- GABPA (GA binding protein transcription factor subunit alpha)
- CD55 (CD55 molecule (Cromer blood group))
- CD59 (CD59 molecule (CD59 blood group))
- CD163 (CD163 molecule)
- HP (haptoglobin)
- LCN2 (lipocalin 2)
- ANGPT2 (angiopoietin 2)
- GPI (glucose-6-phosphate isomerase)
- IL6 (interleukin 6)
- SOD1 (superoxide dismutase 1)
- SERPINC1 (serpin family C member 1)
- FN1 (fibronectin 1)
- SLC40A1 (solute carrier family 40 member 1)
- HPX (hemopexin)
- CHI3L1 (chitinase 3 like 1)
- VPS51 (VPS51 subunit of GARP complex)
- NOS3 (nitric oxide synthase 3)
- PIGA (phosphatidylinositol glycan anchor biosynthesis class A)
- MPO (myeloperoxidase)
- NLRP3 (NLR family pyrin domain containing 3)
- F2 (coagulation factor II, thrombin)
- CXCL10 (C-X-C motif chemokine ligand 10)
- TNF (tumor necrosis factor)
- SLC6A3 (solute carrier family 6 member 3)
- ATP7A (ATPase copper transporting alpha)
- PIGM (phosphatidylinositol glycan anchor biosynthesis class M)
- SELP (selectin P)
- G6PD (glucose-6-phosphate dehydrogenase)
- F3 (coagulation factor III, tissue factor)
- TLR4 (toll like receptor 4)
- HBB (hemoglobin subunit beta)
- NFE2L2 (NFE2 like bZIP transcription factor 2)
- HMOX1 (heme oxygenase 1)
- CRP (C-reactive protein)

Link: https://www.disgenet.org/browser/0/1/0/C0235574
